Organism: Homo sapiens
Source: Enrichr library GTEx Tissues V8 2023
Set type: genes expressed above or below average in a tissue or tissue sample
Resource: https://gtexportal.org/home/

Up-regulated or higher (100):
- AADACL2 (arylacetamide deacetylase like 2)
- ABCA12 (ATP binding cassette subfamily A member 12)
- ABHD12B (abhydrolase domain containing 12B)
- ACER1 (alkaline ceramidase 1)
- ADGRF2P (adhesion G protein-coupled receptor F2, pseudogene)
- ADGRF4 (adhesion G protein-coupled receptor F4)
- ALOX12B (arachidonate 12-lipoxygenase, 12R type)
- ALOXE3 (arachidonate epidermal lipoxygenase 3)
- ANKRD35 (ankyrin repeat domain 35)
- ANXA9 (annexin A9)
- ASPRV1 (aspartic peptidase retroviral like 1)
- ATP6V1C2 (ATPase H+ transporting V1 subunit C2)
- BLMH (bleomycin hydrolase)
- BNIPL (BCL2 interacting protein like)
- BPIFC (BPI fold containing family C)
- C3orf52 (chromosome 3 open reading frame 52)
- CALML5 (calmodulin like 5)
- CASP14 (caspase 14)
- CDSN (corneodesmosin)
- CHRNA9 (cholinergic receptor nicotinic alpha 9 subunit)
- CPA4 (carboxypeptidase A4)
- CTNNBIP1 (catenin beta interacting protein 1)
- CYP4F22 (cytochrome P450 family 4 subfamily F member 22)
- DLX3 (distal-less homeobox 3)
- DLX5 (distal-less homeobox 5)
- DMKN (dermokine)
- DSC1 (desmocollin 1)
- DSG1 (desmoglein 1)
- ELOVL4 (ELOVL fatty acid elongase 4)
- EPHX3 (epoxide hydrolase 3)
- FAM110A (family with sequence similarity 110 member A)
- FGF22 (fibroblast growth factor 22)
- FLG (filaggrin)
- FLG2 (filaggrin 2)
- GAN (gigaxonin)
- GJB4 (gap junction protein beta 4)
- GSDMA (gasdermin A)
- HOPX (HOP homeobox)
- HS3ST6 (heparan sulfate-glucosamine 3-sulfotransferase 6)
- IDE (insulin degrading enzyme)
- IFFO2 (intermediate filament family orphan 2)
- IGFL3 (IGF like family member 3)
- IL20RA (interleukin 20 receptor subunit alpha)
- IL36B (interleukin 36 beta)
- IL36RN (interleukin 36 receptor antagonist)
- IL37 (interleukin 37)
- KLK5 (kallikrein related peptidase 5)
- KLK9 (kallikrein related peptidase 9)
- KPLCE (KPRP N-terminal and LCE C-terminal like protein)
- KPRP (keratinocyte proline rich protein)
- KRT23 (keratin 23)
- KRT80 (keratin 80)
- KRTDAP (keratinocyte differentiation associated protein)
- LCE1A (late cornified envelope 1A)
- LCE1B (late cornified envelope 1B)
- LCE1C (late cornified envelope 1C)
- LCE1D (late cornified envelope 1D)
- LCE1E (late cornified envelope 1E)
- LCE1F (late cornified envelope 1F)
- LCE2A (late cornified envelope 2A)
- LCE2B (late cornified envelope 2B)
- LCE2C (late cornified envelope 2C)
- LCE2D (late cornified envelope 2D)
- LCE4A (late cornified envelope 4A)
- LCE5A (late cornified envelope 5A)
- LCE6A (late cornified envelope 6A)
- LIPK (lipase family member K)
- LIPM (lipase family member M)
- LY6G6C (lymphocyte antigen 6 family member G6C)
- LYPD5 (LY6/PLAUR domain containing 5)
- NLRP10 (NLR family pyrin domain containing 10)
- OR10A3 (olfactory receptor family 10 subfamily A member 3)
- PLA2G2F (phospholipase A2 group IIF)
- PLA2G4F (phospholipase A2 group IVF)
- PNPLA1 (patatin like domain 1, omega-hydroxyceramide transacylase)
- POF1B (POF1B actin binding protein)
- PSAPL1 (prosaposin like 1)
- RORA (RAR related orphan receptor A)
- SBSN (suprabasin)
- SDR9C7 (short chain dehydrogenase/reductase family 9C member 7)
- SERPINA12 (serpin family A member 12)
- SERPINB12 (serpin family B member 12)
- SERPINB7 (serpin family B member 7)
- SLC37A2 (solute carrier family 37 member 2)
- SLC39A2 (solute carrier family 39 member 2)
- SLC46A2 (solute carrier family 46 member 2)
- SPTLC3 (serine palmitoyltransferase long chain base subunit 3)
- TGM5 (transglutaminase 5)
- THEM5 (thioesterase superfamily member 5)
- TINCR (TINCR ubiquitin domain containing)
- TMEM86A (transmembrane protein 86A)
- TMPRSS13 (transmembrane serine protease 13)
- TREX2 (three prime repair exonuclease 2)
- TRPM1 (transient receptor potential cation channel subfamily M member 1)
- TUFT1 (tuftelin 1)
- UNC93A (unc-93 homolog A)
- WFDC5 (WAP four-disulfide core domain 5)
- XCR1 (X-C motif chemokine receptor 1)
- XG (Xg glycoprotein (Xg blood group))
- XKRX (XK related X-linked)

Set: Skin - Sun Exposed (Lower Leg) Female 30-39
